Organism: Gallus gallus
Source: Gene Ontology annotations
Aspect: molecular function
Evidence codes: IEA electronic annotation

Genes annotated directly (1):
- KCNK3: enables, IEA

GO term: open rectifier potassium channel activity
Enables the transmembrane transfer of a potassium ion by an open rectifier voltage-gated channel. An open rectifier current-voltage relationship is one in which the direction of rectification depends on the external potassium ion concentration.
Identifier: GO:0005252
Parent terms: is a voltage-gated potassium channel activity
